# venous tributary occlusion of retina

Organism: Homo sapiens
Source: Rat Genome Database disease ontology annotations
Evidence codes: IAGP association of genotype and phenotype; IEP expression pattern

An obstruction occurring within any of the branches of the central retinal vein.

Genes annotated directly (1):
- SERPINF1 (serpin family F member 1): IEP PMID:20714746

Shown not to apply (1):
- ITGA2 (integrin subunit alpha 2): no association, IAGP PMID:16157382

Identifier: DOID:13514
Synonyms: branch retinal occlusion; Branch Retinal Vein Occlusion; Branch retinal vein thrombosis; BRVO; BRVT; BVO
Parent terms: is a retinal vein occlusion; is a retinal vascular occlusion
